congenital muscular dystrophy-dystroglycanopathy type A9
Drosophila melanogaster, Alliance of Genome Resources disease annotations

A congenital muscular dystrophy-dystroglycanopathy type A that has material basis in homozygous or compound heterozygous mutation in DAG1 on 3p21.31.

Identifier: DOID:0111232
Synonyms: congenital muscular dystrophy-dystroglycanopathy with brain and eye anomalies type A9; MDDGA9; Muscular Dystrophy-Dystroglycanopathy (congenital with brain and eye anomalies), type A, 9; WALKER-WARBURG SYNDROME OR MUSCLE-EYE BRAIN DISEASE, DAG1-RELATED
Parent terms: is a congenital muscular dystrophy-dystroglycanopathy type A
Evidence codes: IEA electronic annotation

Associated genes (1):
- Dg (Dystroglycan): implicated via orthology, IEA based on DAG1 (Hsa)
